neuropilin signaling pathway
Mus musculus, Gene Ontology annotations

The series of molecular signals initiated by an extracellular ligand binding to a neuropilin protein on the surface of a target cell, and ending with the regulation of a downstream cellular process, e.g. transcription.

Identifier: GO:0038189
Synonyms: Npn signaling
Parent terms: is a cell surface receptor signaling pathway
Child terms with annotated genes: VEGF-activated neuropilin signaling pathway (2)
Aspect: biological process
Evidence codes: IEA electronic annotation; IMP mutant phenotype; ISO sequence orthology

Genes annotated directly (3):
- Cdc42 (cell division cycle 42): involved in, IEA; ISO
- Abl1 (Abl proto-oncogene 1, non-receptor tyrosine kinase): involved in, IEA; ISO
- Nrp1 (neuropilin 1): involved in, IMP (occurs in retina; causally upstream of angiogenesis; part of integrin-mediated signaling pathway) PMID:24863063; IMP PMID:26051942; IEA; ISO

Further genes annotated to more specific terms (1):
Vegfa
